central element
Mus musculus, Gene Ontology annotations

A structural unit of the synaptonemal complex found between the lateral elements.

Identifier: GO:0000801
Parent terms: is a cellular anatomical structure; part of synaptonemal complex
Aspect: cellular component
Evidence codes: IBA biological aspect of ancestor; IDA direct assay; IEA electronic annotation

Genes annotated directly (8):
- Syce2 (synaptonemal complex central element protein 2): is active in, IBA | located in, IDA PMID:15944401; IDA (part of oocyte) PMID:22164254; IDA PMID:22854038; IEA
- 4930447C04Rik (RIKEN cDNA 4930447C04 gene): is active in, IBA | located in, IDA PMID:27796301
- Syce3 (synaptonemal complex central element protein 3): is active in, IBA | located in, IDA PMID:21637789; IDA (part of spermatocyte) PMID:22164254
- Tex11 (testis expressed gene 11): is active in, IBA | located in, IDA (part of spermatocyte) PMID:18316482
- Sycp1 (synaptonemal complex protein 1): is active in, IBA | located in, IDA PMID:12584241; IDA (part of spermatocyte) PMID:23133398
- Syce1 (synaptonemal complex central element protein 1): located in, IDA PMID:15944401; IDA (part of oocyte) PMID:22164254
- Tex12 (testis expressed 12): is active in, IBA | located in, IDA PMID:16968740; IDA (part of spermatocyte) PMID:22164254; IDA PMID:22854038
- Incenp (inner centromere protein): located in, IDA PMID:12584241
